Elevated expression in Endometrial ciliated cells (cell type)
Homo sapiens, Human Protein Atlas

Genes (519):
- CFAP276 (cilia and flagella associated protein 276): (cell type enhanced, 941.2 nCPM)
- C10orf67: (cell type enhanced, 50.0 nCPM)
- HOXB6: (cell type enhanced, 4.6 nCPM)
- DCDC2: (cell type enhanced, 820.7 nCPM)
- TRIM31: (cell type enhanced, 5.9 nCPM)
- DLX6: (cell type enhanced, 33.8 nCPM)
- MROH9: (cell type enhanced, 169.9 nCPM)
- CCDC157: (cell type enhanced, 55.6 nCPM)
- GOLGA8H: (cell type enhanced, 3.0 nCPM)
- CCDC78: (group enriched, 210.5 nCPM)
- SIX4: (cell type enhanced, 49.3 nCPM)
- KCNC3: (cell type enhanced, 57.1 nCPM)
- LRRC74B (leucine rich repeat containing 74B): (cell type enhanced, 39.5 nCPM)
- MSX2: (cell type enhanced, 51.2 nCPM)
- DYNLT2B: (group enriched, 202.4 nCPM)
- IDO1: (cell type enhanced, 46.6 nCPM)
- DNAI4: (cell type enhanced, 267.4 nCPM)
- DTHD1 (death domain containing 1): (cell type enhanced, 560.8 nCPM)
- GLYATL3: (cell type enhanced, 3.0 nCPM)
- STOML3: (group enriched, 100.0 nCPM)
- FRMPD2: (cell type enhanced, 316.9 nCPM)
- PACRG (parkin coregulated): (cell type enhanced, 582.3 nCPM)
- FAM181B: (cell type enhanced, 23.9 nCPM)
- RSPH9 (radial spoke head component 9): (cell type enhanced, 111.0 nCPM)
- SLC23A1: (cell type enhanced, 33.5 nCPM)
- MORN2: (cell type enhanced, 742.7 nCPM)
- C21orf58: (cell type enhanced, 157.9 nCPM)
- ZNF391: (cell type enhanced, 36.1 nCPM)
- IFT46: (cell type enhanced, 87.5 nCPM)
- SPAG16: (cell type enhanced, 815.8 nCPM)
- CFAP52: (cell type enhanced, 225.8 nCPM)
- ACBD7: (cell type enhanced, 12.1 nCPM)
- CIMIP1: (cell type enhanced, 1062.6 nCPM)
- URB1: (cell type enhanced, 136.8 nCPM)
- ODAD3: (cell type enhanced, 26.4 nCPM)
- CFAP77: (cell type enhanced, 202.6 nCPM)
- SGMS2: (cell type enhanced, 1037.7 nCPM)
- CRIP1: (cell type enhanced, 1717.4 nCPM)
- C7orf57: (cell type enhanced, 80.2 nCPM)
- ANKRD18B: (cell type enhanced, 25.4 nCPM)
- RIBC2: (cell type enhanced, 98.5 nCPM)
- PIERCE2: (cell type enhanced, 91.2 nCPM)
- AGTPBP1: (cell type enhanced, 494.8 nCPM)
- HGD: (cell type enhanced, 130.9 nCPM)
- DNAI7: (cell type enhanced, 198.2 nCPM)
- GBA3: (cell type enhanced, 157.6 nCPM)
- CIMAP1B: (group enriched, 490.5 nCPM)
- RPS6KA5: (cell type enhanced, 589.5 nCPM)
- CLXN: (group enriched, 210.8 nCPM)
- DNAAF4: (cell type enhanced, 33.9 nCPM)
- ECT2L: (cell type enhanced, 79.4 nCPM)
- DNAAF3: (cell type enhanced, 10.8 nCPM)
- TEKT2 (tektin 2): (cell type enhanced, 85.0 nCPM)
- DYNLT5: (cell type enhanced, 97.6 nCPM)
- DYNC2H1: (cell type enhanced, 568.1 nCPM)
- FAM227A: (cell type enhanced, 175.8 nCPM)
- CFAP210: (group enriched, 438.3 nCPM)
- RSPH1: (group enriched, 1007.0 nCPM)
- UBE2D2: (cell type enhanced, 2797.5 nCPM)
- DNAAF6: (cell type enhanced, 61.1 nCPM)
- MAP3K19: (cell type enhanced, 191.4 nCPM)
- DNAH9: (cell type enhanced, 690.8 nCPM)
- PPIL6: (group enriched, 378.1 nCPM)
- OSCP1: (cell type enhanced, 122.7 nCPM)
- DNAAF5: (cell type enhanced, 76.0 nCPM)
- COBL: (cell type enhanced, 562.0 nCPM)
- PTGER2: (cell type enhanced, 29.8 nCPM)
- C11orf97: (group enriched, 255.6 nCPM)
- CFAP99: (cell type enhanced, 33.3 nCPM)
- ARMC3: (group enriched, 641.1 nCPM)
- CFAP61: (cell type enhanced, 199.6 nCPM)
- TNFSF15 (TNF superfamily member 15): (cell type enhanced, 23.4 nCPM)
- ZMYND10: (cell type enhanced, 258.6 nCPM)
- DNAH11: (group enriched, 1106.0 nCPM)
- FBXO36: (cell type enhanced, 101.7 nCPM)
- MUC16: (cell type enhanced, 234.4 nCPM)
- LRRC23: (cell type enhanced, 239.0 nCPM)
- DNAH6: (cell type enhanced, 537.7 nCPM)
- R3HDML: (cell type enhanced, 2.2 nCPM)
- CFAP47: (cell type enhanced, 854.0 nCPM)
- CRISPLD1: (cell type enhanced, 351.9 nCPM)
- FBXL2: (cell type enhanced, 347.1 nCPM)
- IQCH (IQ motif containing H): (cell type enhanced, 189.5 nCPM)
- ZDHHC1: (cell type enhanced, 107.5 nCPM)
- CFAP65: (cell type enhanced, 76.0 nCPM)
- WDR54: (cell type enhanced, 212.6 nCPM)
- EFHC1: (cell type enhanced, 432.2 nCPM)
- OMG: (cell type enhanced, 503.7 nCPM)
- BEST4: (cell type enhanced, 55.4 nCPM)
- UBXN10: (group enriched, 87.9 nCPM)
- CFAP46 (cilia and flagella associated protein 46): (cell type enhanced, 290.2 nCPM)
- UGT2B7: (cell type enhanced, 370.8 nCPM)
- CCDC17: (group enriched, 96.5 nCPM)
- HOXB2: (cell type enhanced, 60.3 nCPM)
- DLX5: (group enriched, 163.2 nCPM)
- CFAP119: (cell type enhanced, 52.7 nCPM)
- JAG1: (cell type enhanced, 300.0 nCPM)
- CCDC34: (cell type enhanced, 150.8 nCPM)
- APOL4 (apolipoprotein L4): (cell type enhanced, 18.3 nCPM)
- STON2: (cell type enhanced, 291.7 nCPM)
- DNAH5: (cell type enhanced, 1053.8 nCPM)
- HAGHL: (cell type enhanced, 49.1 nCPM)
- CCDC146: (cell type enhanced, 702.1 nCPM)
- NEK5: (cell type enhanced, 188.0 nCPM)
- CFAP251: (group enriched, 207.5 nCPM)
- PMAIP1: (cell type enhanced, 347.8 nCPM)
- PRKX: (cell type enhanced, 290.4 nCPM)
- C6orf141: (cell type enhanced, 37.3 nCPM)
- CFAP69: (cell type enhanced, 369.8 nCPM)
- LEFTY1: (cell type enhanced, 103.4 nCPM)
- C6orf118: (cell type enhanced, 195.1 nCPM)
- CAPSL: (cell type enhanced, 409.4 nCPM)
- TTC21A: (cell type enhanced, 89.7 nCPM)
- C6: (cell type enhanced, 75.1 nCPM)
- RSPH10B2: (cell type enhanced, 11.0 nCPM)
- ITGB8: (cell type enhanced, 1689.6 nCPM)
- PSENEN: (cell type enhanced, 305.2 nCPM)
- CFAP107: (cell type enhanced, 68.8 nCPM)
- EFCAB6: (cell type enhanced, 226.3 nCPM)
- WRAP53: (cell type enhanced, 29.9 nCPM)
- ZSCAN1: (cell type enhanced, 38.8 nCPM)
- ZNF787: (cell type enhanced, 104.6 nCPM)
- CFAP300: (group enriched, 157.0 nCPM)
- TP53AIP1 (tumor protein p53 regulated apoptosis inducing protein 1): (cell type enhanced, 38.5 nCPM)
- FOXB1: (cell type enhanced, 7.9 nCPM)
- OSBPL3: (cell type enhanced, 336.4 nCPM)
- LRRIQ1: (cell type enhanced, 671.9 nCPM)
- SLC44A4: (cell type enhanced, 22.5 nCPM)
- CFAP126: (group enriched, 238.8 nCPM)
- CFAP54 (cilia and flagella associated protein 54): (cell type enhanced, 604.5 nCPM)
- RRAD: (cell type enhanced, 512.0 nCPM)
- CDHR3: (cell type enhanced, 818.8 nCPM)
- ADGB: (cell type enhanced, 299.8 nCPM)
- MOK: (cell type enhanced, 432.3 nCPM)
- RIPK4: (cell type enhanced, 89.3 nCPM)
- IFI27: (cell type enhanced, 782.0 nCPM)
- FOXJ1: (cell type enhanced, 268.0 nCPM)
- CROCC2: (cell type enhanced, 194.6 nCPM)
- CCDC40: (cell type enhanced, 190.4 nCPM)
- ANKRD45: (cell type enhanced, 2.3 nCPM)
- SLC17A8: (cell type enhanced, 27.2 nCPM)
- FHAD1: (cell type enhanced, 459.5 nCPM)
- PRR29: (group enriched, 71.3 nCPM)
- CFAP73 (cilia and flagella associated protein 73): (group enriched, 208.2 nCPM)
- SMC2: (cell type enhanced, 142.7 nCPM)
- CFAP141 (cilia and flagella associated protein 141): (group enriched, 89.3 nCPM)
- SLC9C2 (solute carrier family 9 member C2 (putative)): (cell type enhanced, 35.2 nCPM)
- KIAA2012: (cell type enhanced, 77.7 nCPM)
- C12orf75: (cell type enhanced, 692.7 nCPM)
- CLGN (calmegin): (cell type enhanced, 118.7 nCPM)
- APOL1 (apolipoprotein L1): (cell type enhanced, 108.3 nCPM)
- USP6NL: (cell type enhanced, 454.8 nCPM)
- KLHL14: (cell type enhanced, 49.0 nCPM)
- CWH43 (cell wall biogenesis 43 C-terminal homolog): (cell type enhanced, 83.0 nCPM)
- CFAP74 (cilia and flagella associated protein 74): (cell type enhanced, 75.5 nCPM)
- LRRC43: (cell type enhanced, 47.1 nCPM)
- CCDC160: (cell type enhanced, 32.0 nCPM)
- ARL14EPL (ARF like GTPase 14 effector protein like): (cell type enhanced, 3.2 nCPM)
- DRC2: (cell type enhanced, 144.8 nCPM)
- METRN: (cell type enhanced, 237.7 nCPM)
- PRSS12: (cell type enhanced, 67.5 nCPM)
- CFAP299: (cell type enhanced, 1250.7 nCPM)
- IFT25: (cell type enhanced, 284.2 nCPM)
- CEP126: (cell type enhanced, 324.1 nCPM)
- DYNLT4: (group enriched, 101.3 nCPM)
- TSNAXIP1: (cell type enhanced, 52.4 nCPM)
- MYCBP: (cell type enhanced, 24.7 nCPM)
- DPY30: (cell type enhanced, 358.5 nCPM)
- KIF6: (cell type enhanced, 134.8 nCPM)
- BBOF1: (cell type enhanced, 352.6 nCPM)
- SOWAHB (sosondowah ankyrin repeat domain family member B): (cell type enhanced, 9.7 nCPM)
- DZIP1L: (cell type enhanced, 123.7 nCPM)
- FAM81B: (cell type enhanced, 213.5 nCPM)
- MID1: (cell type enhanced, 1189.6 nCPM)
- SERPINI2 (serpin family I member 2): (cell type enhanced, 132.3 nCPM)
- DCDC2B: (group enriched, 40.8 nCPM)
- NUP62CL: (cell type enhanced, 65.2 nCPM)
- DRC7: (group enriched, 54.4 nCPM)
- IFT54: (cell type enhanced, 356.5 nCPM)
- DRC3: (cell type enhanced, 206.1 nCPM)
- FAM216B: (cell type enhanced, 190.2 nCPM)
- E2F7: (cell type enhanced, 47.6 nCPM)
- CFAP97D2: (cell type enhanced, 38.8 nCPM)
- RSPH4A: (group enriched, 109.3 nCPM)
- NEK11: (cell type enhanced, 361.0 nCPM)
- ALDH3B1: (cell type enhanced, 67.2 nCPM)
- SCGB1D2: (cell type enhanced, 2764.0 nCPM)
- REV3L: (cell type enhanced, 1164.6 nCPM)
- ANKFN1: (cell type enhanced, 279.2 nCPM)
- MRPS17 (mitochondrial ribosomal protein S17): (cell type enhanced, 7.4 nCPM)
- TEX9: (cell type enhanced, 218.5 nCPM)
- JHY: (cell type enhanced, 92.7 nCPM)
- DNAJB13: (cell type enhanced, 170.5 nCPM)
- C1QTNF8: (cell type enhanced, 18.0 nCPM)
- PTPN14: (cell type enhanced, 401.1 nCPM)
- ZDHHC11: (cell type enhanced, 61.2 nCPM)
- P2RX2: (cell type enhanced, 2.6 nCPM)
- CFAP221 (cilia and flagella associated protein 221): (cell type enhanced, 265.2 nCPM)
- TAF4B: (cell type enhanced, 244.4 nCPM)
- FBXO15: (cell type enhanced, 66.3 nCPM)
- CFAP96: (group enriched, 227.3 nCPM)
- C7orf78: (cell type enhanced, 126.0 nCPM)
- SPRY3: (cell type enhanced, 162.9 nCPM)
- SPDYA: (cell type enhanced, 134.4 nCPM)
- ZNF888: (cell type enhanced, 46.7 nCPM)
- CDKN2A: (cell type enhanced, 94.1 nCPM)
- CIMIP5: (cell type enhanced, 60.4 nCPM)
- MINDY4: (cell type enhanced, 7.8 nCPM)
- MS4A8: (group enriched, 1182.7 nCPM)
- DENND6B: (cell type enhanced, 81.6 nCPM)
- CCDC138: (cell type enhanced, 232.5 nCPM)
- RHEX: (cell type enhanced, 393.8 nCPM)
- DNALI1 (dynein axonemal light intermediate chain 1): (cell type enhanced, 336.5 nCPM)
- LEKR1 (leucine, glutamate and lysine rich 1): (cell type enhanced, 149.4 nCPM)
- C11orf16: (cell type enhanced, 64.6 nCPM)
- ESR1: (cell type enhanced, 572.2 nCPM)
- RXFP1: (group enriched, 134.2 nCPM)
- MYLK3: (cell type enhanced, 97.8 nCPM)
- CATIP: (group enriched, 42.0 nCPM)
- ADGRA3: (cell type enhanced, 350.0 nCPM)
- GSTA3: (cell type enhanced, 63.9 nCPM)
- RAB36: (cell type enhanced, 61.0 nCPM)
- PPP1R42: (cell type enhanced, 109.8 nCPM)
- STX2 (syntaxin 2): (cell type enhanced, 149.1 nCPM)
- RIBC1: (cell type enhanced, 79.0 nCPM)
- MUC13: (cell type enhanced, 205.1 nCPM)
- RIIAD1 (regulatory subunit of type II PKA R-subunit domain containing 1): (cell type enhanced, 151.1 nCPM)
- MACC1: (cell type enhanced, 671.7 nCPM)
- GRIN3B: (cell type enhanced, 22.7 nCPM)
- GPR83: (group enriched, 2.9 nCPM)
- C22orf15: (cell type enhanced, 22.6 nCPM)
- AK9: (cell type enhanced, 207.6 nCPM)
- STMND1: (cell type enhanced, 143.6 nCPM)
- CCDC33: (cell type enhanced, 28.4 nCPM)
- SPAG1: (cell type enhanced, 598.4 nCPM)
- ERICH3: (cell type enhanced, 283.1 nCPM)
- SPAG6 (sperm associated antigen 6): (cell type enhanced, 119.2 nCPM)
- FAIM: (cell type enhanced, 191.0 nCPM)
- VMAC: (cell type enhanced, 1.6 nCPM)
- LRRC71: (cell type enhanced, 50.8 nCPM)
- WDR90: (cell type enhanced, 42.2 nCPM)
- CCDC13: (cell type enhanced, 7.7 nCPM)
- KRT80: (cell type enhanced, 50.8 nCPM)
- TOGARAM1: (cell type enhanced, 286.4 nCPM)
- KIF19: (cell type enhanced, 57.0 nCPM)
- LRGUK (leucine rich repeats and guanylate kinase domain containing): (cell type enhanced, 295.3 nCPM)
- CFAP100: (cell type enhanced, 157.0 nCPM)
- DYNC2I1 (dynein 2 intermediate chain 1): (cell type enhanced, 489.5 nCPM)
- PSPH: (cell type enhanced, 71.7 nCPM)
- PLPPR3: (cell type enhanced, 37.3 nCPM)
- SAMD15: (cell type enhanced, 47.2 nCPM)
- SPATA6L: (cell type enhanced, 184.8 nCPM)
- SCGB1D4: (cell type enhanced, 4188.6 nCPM)
- ATP5IF1: (cell type enhanced, 759.2 nCPM)
- CDHR4: (group enriched, 160.0 nCPM)
- CFAP43: (group enriched, 655.2 nCPM)
- SAXO2: (cell type enhanced, 117.0 nCPM)
- CFAP263: (group enriched, 172.8 nCPM)
- ID3: (cell type enhanced, 34.3 nCPM)
- IL20RA: (cell type enhanced, 134.1 nCPM)
- CCDC88C: (cell type enhanced, 152.2 nCPM)
- CDS1: (cell type enhanced, 401.8 nCPM)
- CFAP45: (cell type enhanced, 136.9 nCPM)
- WDR49: (cell type enhanced, 463.8 nCPM)
- NPHP1: (cell type enhanced, 239.5 nCPM)
- ZMYND12 (zinc finger MYND-type containing 12): (cell type enhanced, 31.6 nCPM)
- CEP83: (cell type enhanced, 640.9 nCPM)
- BICC1: (cell type enhanced, 672.8 nCPM)
- STOX1: (cell type enhanced, 115.3 nCPM)
- NXNL2: (cell type enhanced, 63.4 nCPM)
- SULT1E1: (cell type enhanced, 100.8 nCPM)
- CFAP57: (cell type enhanced, 118.3 nCPM)
- EFHC2: (cell type enhanced, 186.7 nCPM)
- MDH1B: (cell type enhanced, 63.8 nCPM)
- CLDN9: (cell type enhanced, 10.4 nCPM)
- CIBAR2: (cell type enhanced, 193.1 nCPM)
- KIF27: (cell type enhanced, 256.0 nCPM)
- CFAP58: (cell type enhanced, 52.2 nCPM)
- CCDC60: (cell type enhanced, 116.8 nCPM)
- SPAG17: (cell type enhanced, 874.0 nCPM)
- MSX1: (group enriched, 227.6 nCPM)
- PLAAT2: (cell type enhanced, 54.0 nCPM)
- DRC1: (cell type enhanced, 218.8 nCPM)
- ULK4: (cell type enhanced, 1030.7 nCPM)
- RP1 (RP1 axonemal microtubule associated): (cell type enhanced, 658.9 nCPM)
- NEK1: (cell type enhanced, 458.3 nCPM)
- SAMHD1: (cell type enhanced, 255.1 nCPM)
- PLEKHG7: (cell type enhanced, 96.1 nCPM)
- KIF17: (cell type enhanced, 18.6 nCPM)
- RABL2B: (cell type enhanced, 135.5 nCPM)
- LDLRAD1: (cell type enhanced, 129.4 nCPM)
- NLRC3 (NLR family CARD domain containing 3): (cell type enhanced, 24.9 nCPM)
- MDM2: (cell type enhanced, 661.7 nCPM)
- MEIG1: (cell type enhanced, 32.5 nCPM)
- CBX8: (cell type enhanced, 16.0 nCPM)
- CDKN2AIP: (cell type enhanced, 174.1 nCPM)
- NUDC: (cell type enhanced, 487.4 nCPM)
- CABCOCO1: (cell type enhanced, 118.6 nCPM)
- TOGARAM2: (cell type enhanced, 196.8 nCPM)
- ZNF440: (cell type enhanced, 153.3 nCPM)
- CIMIP2B: (cell type enhanced, 122.0 nCPM)
- CCDC74A: (cell type enhanced, 83.4 nCPM)
- COL28A1: (cell type enhanced, 139.1 nCPM)
- CCDC170: (group enriched, 332.8 nCPM)
- USP43 (ubiquitin specific peptidase 43): (cell type enhanced, 138.1 nCPM)
- IQUB: (cell type enhanced, 142.3 nCPM)
- GDA: (group enriched, 906.4 nCPM)
- RFX3: (cell type enhanced, 852.2 nCPM)
- KIF9: (cell type enhanced, 460.6 nCPM)
- SLC46A2: (cell type enhanced, 22.1 nCPM)
- DNAH10: (group enriched, 99.6 nCPM)
- WWC1: (cell type enhanced, 901.2 nCPM)
- ISG20: (cell type enhanced, 323.1 nCPM)
- CFAP157: (group enriched, 487.2 nCPM)
- CSPP1: (cell type enhanced, 826.4 nCPM)
- HOMER2: (cell type enhanced, 340.3 nCPM)
- TPPP: (cell type enhanced, 35.5 nCPM)
- AFDN: (cell type enhanced, 840.1 nCPM)
- CAPS: (group enriched, 2807.6 nCPM)
- CHST6: (cell type enhanced, 90.3 nCPM)
- CFAP95: (cell type enhanced, 268.0 nCPM)
- FJX1: (cell type enhanced, 32.3 nCPM)
- ATP2A2: (cell type enhanced, 881.0 nCPM)
- CLDN3: (cell type enhanced, 975.5 nCPM)
- CCN2: (cell type enhanced, 522.7 nCPM)
- ENKUR: (cell type enhanced, 159.6 nCPM)
- RCAN3: (cell type enhanced, 178.6 nCPM)
- DNAI1: (cell type enhanced, 278.0 nCPM)
- PITPNM1: (cell type enhanced, 73.8 nCPM)
- STK33: (cell type enhanced, 1020.0 nCPM)
- EDN1: (cell type enhanced, 173.4 nCPM)
- CLBA1: (cell type enhanced, 52.0 nCPM)
- PGR: (cell type enhanced, 148.4 nCPM)
- SLFN13: (cell type enhanced, 88.2 nCPM)
- ODAD2: (cell type enhanced, 204.4 nCPM)
- ST6GALNAC1: (cell type enhanced, 102.1 nCPM)
- DNAAF11: (cell type enhanced, 266.9 nCPM)
- GRAMD2A: (cell type enhanced, 44.8 nCPM)
- ZNF114: (cell type enhanced, 8.2 nCPM)
- CFAP298: (cell type enhanced, 101.2 nCPM)
- PIH1D2: (cell type enhanced, 97.7 nCPM)
- TTC21B: (cell type enhanced, 310.4 nCPM)
- WWTR1: (cell type enhanced, 564.7 nCPM)
- DYNLT1: (cell type enhanced, 678.9 nCPM)
- C8orf34: (cell type enhanced, 450.0 nCPM)
- MAP9: (cell type enhanced, 132.3 nCPM)
- WDR4: (cell type enhanced, 74.0 nCPM)
- PLCH1: (cell type enhanced, 347.4 nCPM)
- CHRNA9: (cell type enhanced, 1.3 nCPM)
- ANKMY1: (cell type enhanced, 184.4 nCPM)
- DLEC1: (group enriched, 106.7 nCPM)
- SRD5A2: (cell type enhanced, 35.2 nCPM)
- TRIM55: (cell type enhanced, 289.3 nCPM)
- MATCAP2: (cell type enhanced, 107.3 nCPM)
- NME5: (cell type enhanced, 219.1 nCPM)
- GRM5: (cell type enhanced, 230.1 nCPM)
- SPMIP6: (cell type enhanced, 889.5 nCPM)
- CCDC81: (cell type enhanced, 115.8 nCPM)
- LRRC46 (leucine rich repeat containing 46): (cell type enhanced, 171.1 nCPM)
- RHPN2: (cell type enhanced, 351.0 nCPM)
- LNX1: (cell type enhanced, 291.1 nCPM)
- CCDC73: (cell type enhanced, 54.3 nCPM)
- SPATA17: (group enriched, 413.6 nCPM)
- HOATZ: (group enriched, 870.4 nCPM)
- SCGB2A1: (cell type enhanced, 2393.7 nCPM)
- METTL27: (cell type enhanced, 63.9 nCPM)
- HYDIN: (group enriched, 524.9 nCPM)
- TTLL5: (cell type enhanced, 426.8 nCPM)
- PRR7: (cell type enhanced, 45.3 nCPM)
- IFT70B: (cell type enhanced, 16.6 nCPM)
- C10orf95: (cell type enhanced, 33.7 nCPM)
- SIAH3: (cell type enhanced, 71.8 nCPM)
- MORN5: (group enriched, 253.5 nCPM)
- LRRC10B: (cell type enhanced, 56.9 nCPM)
- SHROOM3: (cell type enhanced, 1119.2 nCPM)
- CCDC191 (coiled-coil domain containing 191): (cell type enhanced, 134.5 nCPM)
- CETN2: (group enriched, 661.4 nCPM)
- TPPP3: (cell type enhanced, 1037.8 nCPM)
- SPEF1: (group enriched, 117.7 nCPM)
- ENSG00000286268: (cell type enhanced, 3.8 nCPM)
- TBC1D8: (cell type enhanced, 526.6 nCPM)
- IL7: (cell type enhanced, 142.1 nCPM)
- SPEF2: (cell type enhanced, 303.3 nCPM)
- CFAP53: (group enriched, 414.7 nCPM)
- MNS1: (cell type enhanced, 324.5 nCPM)
- TEKT4: (group enriched, 49.0 nCPM)
- ANKDD1B (ankyrin repeat and death domain containing 1B): (cell type enhanced, 85.4 nCPM)
- LRRC36 (leucine rich repeat containing 36): (cell type enhanced, 67.4 nCPM)
- RABL2A: (cell type enhanced, 88.1 nCPM)
- GAS2L2: (group enriched, 27.4 nCPM)
- DNAH3: (cell type enhanced, 284.6 nCPM)
- B9D2: (cell type enhanced, 64.0 nCPM)
- VWA3B: (cell type enhanced, 181.6 nCPM)
- C14orf132 (chromosome 14 open reading frame 132): (cell type enhanced, 66.7 nCPM)
- DZANK1: (cell type enhanced, 99.9 nCPM)
- LGSN: (cell type enhanced, 6.0 nCPM)
- MOSPD1: (cell type enhanced, 107.5 nCPM)
- SNTN: (group enriched, 547.2 nCPM)
- DNAH12: (cell type enhanced, 1090.3 nCPM)
- CFAP144: (cell type enhanced, 542.6 nCPM)
- CDK20: (cell type enhanced, 19.0 nCPM)
- CCDC30: (cell type enhanced, 314.6 nCPM)
- ZBBX: (group enriched, 278.0 nCPM)
- RSAD2: (cell type enhanced, 47.7 nCPM)
- DYDC2: (cell type enhanced, 218.3 nCPM)
- ANAPC4: (group enriched, 686.5 nCPM)
- RSPH3: (cell type enhanced, 206.2 nCPM)
- STX18: (cell type enhanced, 392.8 nCPM)
- EFCAB12: (cell type enhanced, 61.1 nCPM)
- CFAP70: (cell type enhanced, 408.0 nCPM)
- ASRGL1: (cell type enhanced, 384.2 nCPM)
- RPGR: (cell type enhanced, 393.2 nCPM)
- WDR38: (group enriched, 99.7 nCPM)
- CFAP90: (group enriched, 373.2 nCPM)
- ANKRD18A: (cell type enhanced, 90.7 nCPM)
- DRC12: (group enriched, 112.4 nCPM)
- CENPM: (cell type enhanced, 118.5 nCPM)
- DACT2 (dishevelled binding antagonist of beta catenin 2): (cell type enhanced, 18.4 nCPM)
- TMEM190: (cell type enhanced, 391.2 nCPM)
- TEKT1: (cell type enhanced, 323.9 nCPM)
- ANKUB1: (cell type enhanced, 425.5 nCPM)
- HOXB7: (cell type enhanced, 69.7 nCPM)
- TUBA4B: (cell type enhanced, 190.2 nCPM)
- CIMAP3: (cell type enhanced, 542.0 nCPM)
- LMNTD1: (cell type enhanced, 404.5 nCPM)
- LOC114841035 (uncharacterized LOC114841035): (cell type enhanced, 3.8 nCPM)
- DCDC1 (doublecortin domain containing 1): (cell type enhanced, 582.3 nCPM)
- PRRT1B: (cell type enhanced, 8.4 nCPM)
- NEK10: (cell type enhanced, 559.3 nCPM)
- ENPP3: (cell type enhanced, 125.0 nCPM)
- DNAL1: (cell type enhanced, 161.4 nCPM)
- ANKRD35: (cell type enhanced, 91.9 nCPM)
- ANKRD66: (group enriched, 114.5 nCPM)
- DNAI2: (group enriched, 169.2 nCPM)
- ACSL5: (cell type enhanced, 185.0 nCPM)
- TTC29: (group enriched, 337.4 nCPM)
- HABP2 (hyaluronan binding protein 2): (cell type enhanced, 23.8 nCPM)
- PIERCE1: (group enriched, 451.3 nCPM)
- ARHGAP39: (cell type enhanced, 130.6 nCPM)
- TMPRSS3: (cell type enhanced, 33.1 nCPM)
- DRC10: (cell type enhanced, 94.5 nCPM)
- IL5RA (interleukin 5 receptor subunit alpha): (cell type enhanced, 52.6 nCPM)
- IFT56: (cell type enhanced, 128.5 nCPM)
- AK7: (cell type enhanced, 167.3 nCPM)
- CATSPERD: (cell type enhanced, 91.2 nCPM)
- KCNE1 (potassium voltage-gated channel subfamily E regulatory subunit 1): (cell type enhanced, 134.2 nCPM)
- CLEC19A: (cell type enhanced, 15.9 nCPM)
- ARHGEF35 (Rho guanine nucleotide exchange factor 35): (cell type enhanced, 4.1 nCPM)
- ENKD1: (cell type enhanced, 42.7 nCPM)
- MORN1: (cell type enhanced, 65.9 nCPM)
- FSBP: (cell type enhanced, 5.6 nCPM)
- FAM174A: (cell type enhanced, 230.7 nCPM)
- IGF2BP2: (cell type enhanced, 863.1 nCPM)
- IL18 (interleukin 18): (cell type enhanced, 318.3 nCPM)
- TTLL9 (tubulin tyrosine ligase like 9): (cell type enhanced, 87.1 nCPM)
- CERKL: (cell type enhanced, 145.7 nCPM)
- USP18: (cell type enhanced, 21.3 nCPM)
- POU2AF1: (cell type enhanced, 79.7 nCPM)
- DNAH2: (cell type enhanced, 56.8 nCPM)
- HESX1: (cell type enhanced, 18.5 nCPM)
- TCTN2: (cell type enhanced, 45.7 nCPM)
- ENSG00000285585: (cell type enhanced, 9.3 nCPM)
- ENSG00000289700: (cell type enhanced, 22.8 nCPM)
- ID4 (inhibitor of DNA binding 4): (cell type enhanced, 426.7 nCPM)
- DNAAF1: (cell type enhanced, 459.5 nCPM)
- ODAD1: (cell type enhanced, 95.5 nCPM)
- KATNIP: (cell type enhanced, 224.7 nCPM)
- ERP27: (cell type enhanced, 51.3 nCPM)
- CALML4 (calmodulin like 4): (cell type enhanced, 13.5 nCPM)
- AGR3: (cell type enhanced, 987.3 nCPM)
- TLE4: (cell type enhanced, 870.6 nCPM)
- CTXN1: (cell type enhanced, 129.6 nCPM)
- FANK1: (cell type enhanced, 340.5 nCPM)
- APOBEC4: (cell type enhanced, 30.7 nCPM)
- AK8: (cell type enhanced, 101.4 nCPM)
- MRLN: (cell type enhanced, 116.0 nCPM)
- ENSG00000249773: (cell type enhanced, 8.9 nCPM)
- EFHB: (cell type enhanced, 81.5 nCPM)
- CITED4: (cell type enhanced, 345.7 nCPM)
- GJB7: (cell type enhanced, 21.2 nCPM)
- ODF2L: (cell type enhanced, 560.5 nCPM)
- TMEM232: (cell type enhanced, 929.5 nCPM)
- CR1L: (cell type enhanced, 25.4 nCPM)
- ENSG00000288637: (cell type enhanced, 6.8 nCPM)
- CTH: (cell type enhanced, 81.8 nCPM)
- EXPH5 (exophilin 5): (cell type enhanced, 345.9 nCPM)
- TP73: (cell type enhanced, 55.0 nCPM)
- SERPINA6: (cell type enhanced, 20.5 nCPM)
- CHD9NB: (cell type enhanced, 302.8 nCPM)
- LCA5: (cell type enhanced, 114.3 nCPM)
- GMNC: (cell type enhanced, 40.0 nCPM)
- HOXC4: (cell type enhanced, 17.2 nCPM)
- WDR93: (cell type enhanced, 61.3 nCPM)
- C20orf96: (cell type enhanced, 102.2 nCPM)
- HSD11B1L (hydroxysteroid 11-beta dehydrogenase 1 like): (cell type enhanced, 10.9 nCPM)
- IK: (cell type enhanced, 508.0 nCPM)
- KIF24: (cell type enhanced, 38.3 nCPM)
- REM2: (cell type enhanced, 10.2 nCPM)
- EFCAB10: (cell type enhanced, 155.1 nCPM)
- C4orf54: (cell type enhanced, 21.8 nCPM)
- ALCAM: (cell type enhanced, 1260.6 nCPM)
- SPAG8 (sperm associated antigen 8): (group enriched, 101.0 nCPM)
- AC007325.2: (cell type enhanced, 3.8 nCPM)
- MYOCOS: (cell type enhanced, 29.0 nCPM)
- ODAD4: (cell type enhanced, 97.9 nCPM)
- ANKRD42: (cell type enhanced, 117.3 nCPM)
- CD164L2: (cell type enhanced, 61.6 nCPM)
- AGBL4: (cell type enhanced, 1269.9 nCPM)
- DNAH7: (cell type enhanced, 860.4 nCPM)
- SOX17: (cell type enhanced, 256.3 nCPM)
- C1orf87: (group enriched, 115.8 nCPM)
- PRAME: (cell type enhanced, 2.9 nCPM)
- FBXW9: (cell type enhanced, 75.6 nCPM)
- KIF4A: (cell type enhanced, 31.1 nCPM)
- DRC9: (cell type enhanced, 300.1 nCPM)
- DNAI3: (cell type enhanced, 212.6 nCPM)
- KCNG3: (cell type enhanced, 80.7 nCPM)
- ENSG00000288520: (cell type enhanced, 28.8 nCPM)
- KCNRG: (cell type enhanced, 51.8 nCPM)
